Disease: pulmonary venoocclusive disease
Species: Caenorhabditis elegans
Database: Alliance of Genome Resources disease annotations
Description: A pulmonary hypertension that is characterized by pulmonary venous constriction or occlusion, resulting in pulmonary hypertension.
Identifier: DOID:5453
Synonyms: pulmonary veno-occlusive disease; pulmonary veno-occlusive diseases; pulmonary venoocclusive diseases; PVOD
Parent terms: is a pulmonary hypertension
Child terms with annotated genes: pulmonary venoocclusive disease 2 (1)
Evidence codes: IEA electronic annotation

Associated genes (7):
- ast-1 (Transcription factor ast-1): marker via orthology, IEA based on ERG (Hsa), Erg (Rno)
- Y38E10A.8 (Protein kinase domain-containing protein): marker via orthology, IEA based on Eif2ak2 (Rno)
- gcn-2 (Eukaryotic translation initiation factor 2-alpha kinase gcn-2): marker via orthology, IEA based on EIF2AK4 (Hsa); IEA based on Eif2ak4 (Rno)
- twk-20 (Two pore potassium channel protein sup-9): implicated via orthology, IEA based on Kcnk3 (Rno)
- atf-4 (Transcription factor atf-4 homolog): marker via orthology, IEA based on Atf4 (Rno)
- sup-9 (Two pore potassium channel protein sup-9): implicated via orthology, IEA based on Kcnk3 (Rno)
- pek-1 (Eukaryotic translation initiation factor 2-alpha kinase pek-1): marker via orthology, IEA based on Eif2ak3 (Rno)
